Organism: Mus musculus
Source: Alliance of Genome Resources curated wild-type expression
Aspect: anatomical structure
Further genes annotated only to more specific terms: 3542

Genes expressed here (334):
- 4933409K07Rik: (TS21, RNA in situ)
- 4933438K21Rik (RIKEN cDNA 4933438K21 gene): (TS21, RNA in situ)
- 8030497I03Rik: (TS20, RNA in situ)
- 9230110F11Rik: (TS21, RNA in situ)
- 9530018H14Rik: (TS21, RNA in situ) PMID:26633036
- Aard (alanine and arginine rich domain containing protein): (TS21, RNA in situ)
- Ace2: (TS21, RNA in situ)
- Actc1: (TS21, RNA in situ)
- Adam12: (TS21, RNA in situ)
- Adam19: (TS21, RNA in situ)
- Adamts5: (TS20, RNA in situ)
- Adipor1: (TS20, RNA in situ) PMID:15939384
- Aff3: (TS21, RNA in situ)
- Ahr: (TS21, RNA in situ) PMID:9545558
- Aimp1: (TS18, RNA in situ) PMID:10878614; (TS22, RNA in situ) PMID:10878614; 1 more
- Aldh1a1: (TS23, RNA in situ) PMID:25261715; (TS24, RNA in situ) PMID:18393306; 2 more
- Aldh1a2: (TS25, RNA in situ) PMID:18393306; (TS24, RNA in situ) PMID:18393306; 4 more
- Aldh1a3: (TS23, RNA in situ) PMID:25261715; (TS24, RNA in situ) PMID:18393306; 2 more
- Anxa8: (TS20, RNA in situ)
- Ar: (TS20, RNA in situ) PMID:9533962; (TS25, northern) PMID:8119140
- Arg1: (TS21, RNA in situ) PMID:12049781; (TS23, RNA in situ) PMID:12049781; 1 more
- Arpc1b (actin related protein 2/3 complex, subunit 1B): (TS21, RNA in situ)
- Ascl1: (TS21, RNA in situ)
- Atp5mc1: (TS21, RNA in situ)
- Axin1: (TS24, RT-PCR) PMID:16378759
- Axin2: (TS22, RNA in situ)
- Bacc1: (TS21, RNA in situ)
- Bmp4 (bone morphogenetic protein 4): (TS19, RNA in situ) PMID:7589793
- Bmp7: (TS25, knock-in reporter) PMID:19159697
- Bmpr1b: (TS20, RNA in situ) PMID:7750489
- Bnipl: (TS20, RNA in situ)
- Calcb: (TS21, RNA in situ)
- Canx: (TS21, RNA in situ)
- Carhsp1: (TS20, RNA in situ)
- Ccne2: (TS21, RNA in situ)
- Cd248 (CD248 antigen, endosialin): (TS19, knock-in reporter) PMID:21402174
- Cd24a: (TS21, RNA in situ)
- Cd2ap: (TS21, RNA in situ)
- Cd34 (CD34 antigen): (TS21, RNA in situ)
- Cdh1: (TS20, immunohistochemistry) PMID:21521737
- Cdh11: (TS21, RNA in situ)
- Cdh17: (TS21, immunohistochemistry) PMID:11376485
- Clca1: (TS20, RNA in situ)
- Cldn3: (TS20, RNA in situ)
- Cldn5: (TS21, RNA in situ)
- Cldn6: (TS20, RNA in situ)
- Cldn7: (TS20, RNA in situ)
- Cltrn (collectrin, amino acid transport regulator): (TS21, RNA in situ)
- Cmklr2: (TS20, RNA in situ)
- Cnbp: (TS20, RNA in situ)
- Col16a1: (TS20, RNA in situ)
- Col3a1: (TS21, RNA in situ)
- Col9a1: (TS21, RNA in situ)
- Crtap: (TS20, RNA in situ)
- Crygc: (TS20, RNA in situ)
- Csrp1: (TS21, RNA in situ)
- Csrp2: (TS21, RNA in situ) PMID:11748300
- Ctnnb1: (TS24, RT-PCR) PMID:16378759
- Ctxn3: (TS21, RNA in situ)
- Cxxc4: (TS21, RNA in situ)
- Cyp1b1: (TS26, RNA in situ) PMID:25261715
- Cyp26a1: (TS23, RNA in situ) PMID:18393306; (TS24, RNA in situ) PMID:18393306; 1 more
- Cyp3a11 (cytochrome P450, family 3, subfamily a, polypeptide 11): (TS20, RNA in situ)
- Cyp51: (TS20, RNA in situ)
- Dact1 (dishevelled-binding antagonist of beta-catenin 1): (TS21, RNA in situ)
- Dcn: (TS20, RNA in situ)
- Dcx (doublecortin): (TS21, RNA in situ)
- Ddr2: (TS21, RNA in situ)
- Ddt: (TS21, RNA in situ)
- Ddx47: (TS20, RNA in situ)
- Dnajc15 (DnaJ heat shock protein family (Hsp40) member C15): (TS21, RNA in situ)
- Dnm3os: (TS21, RNA in situ)
- Dnmt1: (TS22, RNA in situ); (TS22, immunohistochemistry) PMID:25446526
- Dnmt3a: (TS22, RNA in situ)
- Dnmt3b: (TS22, RNA in situ)
- Dsc3: (TS21, RNA in situ)
- Dsg2: (TS21, RNA in situ)
- Dtx3l: (TS22, RNA in situ) PMID:18069692; (TS20, RNA in situ) PMID:18069692
- Dzip1: (TS21, RNA in situ); (TS20, RNA in situ)
- Ebf3: (TS21, RNA in situ)
- Edf1: (TS21, RNA in situ)
- Efna1: (TS21, RNA in situ)
- Efr3a: (TS21, RNA in situ)
- Egfl6: (TS22, RNA in situ) PMID:11044626; (TS21, RNA in situ)
- Egr1: (TS21, RNA in situ)
- Elavl1: (TS21, RNA in situ)
- Elavl4: (TS21, RNA in situ)
- Elf1: (TS21, RNA in situ)
- Elk3: (TS21, RNA in situ)
- Elob: (TS21, RNA in situ)
- Emilin1: (TS21, RNA in situ)
- Enc1: (TS21, RNA in situ)
- Enpep: (TS21, RNA in situ)
- Entpd3: (TS20, RNA in situ)
- Entpd5 (ectonucleoside triphosphate diphosphohydrolase 5): (TS21, RNA in situ)
- Epha4: (TS21, RNA in situ)
- Erg (ETS transcription factor): (TS21, RNA in situ) PMID:10704859
- Esr1: (TS22, RNA in situ) PMID:10330493
- Esrra: (TS23, RNA in situ) PMID:9256346
- Esrrg: (TS20, immunohistochemistry) PMID:21138943; (TS19, immunohistochemistry) PMID:21138943
- Ets1: (TS21, RNA in situ)
- Etv4: (TS21, RNA in situ)
- Exo1: (TS21, RNA in situ)
- Eya4: (TS20, RNA in situ) PMID:9887327
- Fbn1: (TS21, RNA in situ)
- Fbp1: (TS21, RNA in situ)
- Fbxw2: (TS20, RNA in situ)
- Fgf10 (fibroblast growth factor 10): (TS21, RNA in situ)
- Foxa1: (TS20, RNA in situ)
- Foxa2: (TS20, RNA in situ)
- Foxk1: (TS21, RNA in situ)
- Foxo1: (TS24, knock-in reporter) PMID:21397048
- Fus: (TS20, RNA in situ)
- Fyttd1: (TS20, RNA in situ)
- Fzd1: (TS24, RT-PCR) PMID:16378759
- Fzd7: (TS19, RNA in situ) PMID:18364260; (TS24, RT-PCR) PMID:16378759
- Gap43: (TS21, RNA in situ)
- Gata2: (TS20, knock-in reporter) PMID:15542836
- Gata5: (TS22, RNA in situ) PMID:9119112
- Gfra1 (glial cell line derived neurotrophic factor family receptor alpha 1): (TS21, RNA in situ)
- Gnb4 (guanine nucleotide binding protein (G protein), beta 4): (TS21, RNA in situ)
- Gng2: (TS21, RNA in situ)
- Golm2: (TS21, RNA in situ)
- Gpd1: (TS21, RNA in situ)
- Gpm6b: (TS21, RNA in situ)
- Gpr183: (TS21, RNA in situ)
- Grhl1: (TS21, RNA in situ)
- Gria4 (glutamate receptor, ionotropic, AMPA4 (alpha 4)): (TS21, RNA in situ)
- Grid2: (TS21, RNA in situ)
- Gsdmc4: (TS21, RNA in situ)
- Gstt3 (glutathione S-transferase, theta 3): (TS20, RNA in situ)
- Gucy1a1 (guanylate cyclase 1, soluble, alpha 1): (TS21, RNA in situ)
- Gulp1: (TS21, RNA in situ)
- Hapln1: (TS21, RNA in situ)
- Hbb-bh1: (TS21, RNA in situ)
- Hbb-y: (TS21, RNA in situ)
- Hdac1: (TS25, RT-PCR) PMID:26283270; (TS28, RT-PCR) PMID:26283270
- Hdac2: (TS28, RT-PCR) PMID:26283270; (TS25, RT-PCR) PMID:26283270
- Hdac3: (TS28, RT-PCR) PMID:26283270; (TS25, RT-PCR) PMID:26283270
- Hdlbp (high density lipoprotein (HDL) binding protein): (TS21, RNA in situ)
- Hoxa10: (TS21, RNA in situ)
- Hoxa13: (TS21, RNA in situ)
- Hoxb13: (TS20, RNA in situ) PMID:8756292; (TS20, RNA in situ); 1 more
- Hoxc11: (TS19, RNA in situ) PMID:9510030
- Hoxd12: (TS21, RNA in situ)
- Hoxd13: (TS21, RNA in situ); (TS27, RNA in situ) PMID:7490883
- Htra1: (TS21, RNA in situ)
- Id1 (inhibitor of DNA binding 1, HLH protein): (TS21, RNA in situ)
- Igdcc3: (TS21, RNA in situ)
- Igf1 (insulin-like growth factor 1): (TS21, RNA in situ)
- Igfbp6: (TS23, RT-PCR) PMID:15906375; (TS24, RT-PCR) PMID:15906375; 3 more
- Igfbp7: (TS21, RNA in situ)
- Ihh: (TS23, RT-PCR) PMID:25362352; (TS22, RNA in situ) PMID:9079674
- Il17re (interleukin 17 receptor E): (TS20, RNA in situ)
- Inhba: (TS24, RNA in situ) PMID:25261715; (TS24, RT-PCR) PMID:25261715
- Ints10: (TS20, RNA in situ)
- Iqgap2: (TS21, RNA in situ)
- Irs4: (TS21, RNA in situ)
- Isl1: (TS18, RNA in situ) PMID:15339983; (TS20, RNA in situ) PMID:15339983; 1 more
- Itga4: (TS21, RNA in situ)
- Itga6: (TS20, RNA in situ) PMID:8573717
- Itih5: (TS21, RNA in situ)
- Jag1: (TS20, RNA in situ)
- Kcnj8: (TS21, RNA in situ)
- Kcnk1: (TS21, RNA in situ)
- Kcnk9: (TS21, RNA in situ)
- Kdm1a: (TS22, RNA in situ)
- Kif5c: (TS21, RNA in situ)
- Klhl4 (kelch-like 4): (TS21, RNA in situ)
- Krt5: (TS21, RNA in situ); (TS20, RNA in situ); 1 more
- Krt6a: (TS20, RNA in situ)
- Krt7: (TS20, RNA in situ)
- Krt8: (TS20, RNA in situ)
- Lamb1: (TS20, RNA in situ)
- Lef1: (TS24, RT-PCR) PMID:16378759; (TS21, RNA in situ)
- Lgals1: (TS21, RNA in situ)
- Lgr5: (TS21, RNA in situ)
- Lhx1: (TS21, knock-in reporter) PMID:24560999
- Limd2: (TS20, RNA in situ)
- Lix1l: (TS21, RNA in situ)
- Lmcd1: (TS21, RNA in situ)
- Lrp5: (TS24, RT-PCR) PMID:16378759
- Lrrn4: (TS21, RNA in situ)
- Lsp1 (lymphocyte specific 1): (TS20, RNA in situ) PMID:7706408
- Ltbp1: (TS21, RNA in situ)
- Ly86: (TS21, RNA in situ)
- Macrod2: (TS21, RNA in situ)
- Maf: (TS21, RNA in situ)
- Mal2: (TS20, RNA in situ)
- Man1a2: (TS21, RNA in situ)
- Map1b: (TS21, RNA in situ)
- Mapt: (TS21, RNA in situ)
- Mbd2: (TS22, RNA in situ)
- Mbtps1: (TS21, RNA in situ)
- Meg3: (TS21, RNA in situ)
- Meiob: (TS21, RNA in situ)
- Meis1: (TS21, RNA in situ)
- Mfap1b: (TS20, RNA in situ)
- Mfap4: (TS21, RNA in situ)
- Mid1ip1 (Mid1 interacting protein 1 (gastrulation specific G12-like (zebrafish))): (TS22, RNA in situ) PMID:15070402
- Mif: (TS20, RNA in situ)
- Mki67: (TS26, immunohistochemistry) PMID:25261715
- Mmaa: (TS20, RNA in situ) PMID:23022071
- Mmab: (TS20, RNA in situ) PMID:23022071
- Mmrn1: (TS21, RNA in situ)
- Mmut: (TS20, RNA in situ) PMID:23022071
- Mrps23: (TS21, RNA in situ)
- Ms4a6b: (TS21, RNA in situ)
- Mtap: (TS20, RNA in situ)
- Myc: (TS25, northern) PMID:8119140
- Myl9: (TS21, RNA in situ)
- Ncbp2: (TS20, RNA in situ)
- Ndufa11: (TS21, RNA in situ)
- Nfat5: (TS21, RNA in situ)
- Nfia: (TS21, RNA in situ)
- Niban1: (TS21, RNA in situ)
- Nid2: (TS20, RNA in situ)
- Nkd1 (naked cuticle 1): (TS24, RT-PCR) PMID:16378759
- Nkx3-1: (TS23, RNA in situ) PMID:10415359; (TS22, RNA in situ) PMID:9142502
- Nphp1: (TS21, RNA in situ)
- Nr2f1os: (TS21, RNA in situ)
- Nr3c1: (TS21, RNA in situ)
- Ntrk3: (TS19, RNA in situ) PMID:8223273; (TS21, RNA in situ) PMID:8223273; 1 more
- Nuf2: (TS20, RNA in situ)
- Nusap1: (TS20, RNA in situ)
- Olfml3 (olfactomedin-like 3): (TS21, RNA in situ)
- P4ha1: (TS20, RNA in situ)
- Parp14: (TS20, RNA in situ) PMID:18069692
- Parp9: (TS20, RNA in situ) PMID:18069692
- Pcnt: (TS20, RNA in situ)
- Pdgfra: (TS21, RNA in situ)
- Phlda2: (TS21, RNA in situ)
- Plat: (TS25, northern) PMID:8119140
- Plau: (TS25, northern) PMID:8119140
- Plpp3: (TS19, knock-in reporter) PMID:19123136
- Plppr4: (TS21, RNA in situ)
- Pnma8a: (TS21, RNA in situ)
- Poldip2: (TS20, RNA in situ)
- Pparg: (TS23, RNA in situ) PMID:9708794
- Ppp1r3c: (TS21, RNA in situ)
- Prickle2: (TS21, RNA in situ)
- Prkce: (TS21, immunohistochemistry) PMID:23639204
- Prkci: (TS22, RNA in situ) PMID:16931174
- Prkcz: (TS20, RNA in situ) PMID:16931174; (TS22, RNA in situ) PMID:16931174
- Prss23: (TS21, RNA in situ)
- Psca: (TS21, RNA in situ) PMID:11238029
- Psd2: (TS21, RNA in situ)
- Psme3 (proteaseome (prosome, macropain) activator subunit 3 (PA28 gamma, Ki)): (TS21, RNA in situ)
- Ptch1: (TS20, RNA in situ)
- Rara: (TS24, western) PMID:18393306
- Rarg: (TS21, RNA in situ) PMID:10842077; (TS24, western) PMID:18393306
- Rbms2: (TS20, RNA in situ)
- Rbp1: (TS21, RNA in situ)
- Reck: (TS21, RNA in situ)
- Ret: (TS20, RNA in situ)
- Rhoa: (TS24, RT-PCR) PMID:16378759
- Ripk4: (TS20, RNA in situ)
- Robo2: (TS21, RNA in situ)
- Rps9 (ribosomal protein S9): (TS21, RNA in situ)
- Rufy3 (RUN and FYVE domain containing 3): (TS21, RNA in situ)
- Rxra: (TS24, western) PMID:18393306
- Rxrg: (TS24, western) PMID:18393306
- S100a6: (TS20, RNA in situ)
- Sae1: (TS20, RNA in situ)
- Scn3b: (TS21, RNA in situ)
- Scnn1b: (TS21, RNA in situ)
- Sel1l: (TS21, RNA in situ)
- Sema5a: (TS21, RNA in situ)
- Sfrp2 (secreted frizzled-related protein 2): (TS24, RT-PCR) PMID:16378759
- Sh3bgrl: (TS20, RNA in situ)
- Shh: (TS20, RNA in situ); (TS20, RNA in situ) PMID:12074550; 4 more
- Ska1: (TS21, RNA in situ)
- Slc10a4: (TS21, RNA in situ)
- Slc14a1: (TS21, RNA in situ)
- Slc27a2: (TS21, RNA in situ)
- Slc2a3: (TS21, RNA in situ)
- Slc30a7: (TS21, RNA in situ)
- Slc3a1: (TS21, RNA in situ)
- Slc9a2: (TS21, RNA in situ)
- Slco4c1: (TS21, RNA in situ)
- Slit2: (TS21, RNA in situ)
- Smad6: (TS22, RNA in situ) PMID:11231077
- Smchd1: (TS20, RNA in situ)
- Smoc2: (TS21, RNA in situ)
- Sox11: (TS21, RNA in situ)
- Sox17: (TS21, RNA in situ)
- Sox2: (TS20, RNA in situ)
- Sox7: (TS20, RNA in situ)
- Sox9: (TS26, RNA in situ) PMID:25261715; (TS26, immunohistochemistry) PMID:25261715
- Sparcl1: (TS24, RT-PCR) PMID:22927397; (TS23, RT-PCR) PMID:22927397
- Spry1: (TS23, RNA in situ) PMID:12882970; (TS18, RNA in situ) PMID:12882970
- Spry2: (TS21, RNA in situ)
- Stam2: (TS24, knock-in reporter) PMID:22143071; (TS26, knock-in reporter) PMID:22143071; 4 more
- Syisl: (TS21, RNA in situ)
- Syn2: (TS21, RNA in situ)
- Tacstd2: (TS22, RNA in situ) PMID:15556938
- Tagln: (TS21, RNA in situ)
- Tbx2: (TS21, RNA in situ)
- Tcf21: (TS21, RNA in situ) PMID:9545521; (TS19, RNA in situ) PMID:9545521
- Tcf7: (TS21, RNA in situ) PMID:8223271
- Tcn2: (TS21, RNA in situ)
- Tec (tec protein tyrosine kinase): (TS19, RNA in situ) PMID:9419413
- Tgfb1: (TS25, northern) PMID:8119140
- Tgfb1i1: (TS21, RNA in situ)
- Tgfb2: (TS25, northern) PMID:8119140
- Tgfb3: (TS25, northern) PMID:8119140
- Tgfbi: (TS21, RNA in situ)
- Tgm5: (TS21, RNA in situ)
- Tmem100 (transmembrane protein 100): (TS21, RNA in situ)
- Tmem255a (transmembrane protein 255A): (TS21, RNA in situ)
- Tmem45a: (TS21, RNA in situ)
- Tmprss2: (TS22, RT-PCR) PMID:16428450; (TS23, RT-PCR) PMID:16428450; 1 more
- Tnnt2: (TS21, RNA in situ) PMID:11331973
- Top2b: (TS21, RNA in situ)
- Trim35: (TS21, RNA in situ)
- Trp63: (TS19, immunohistochemistry) PMID:36680528; (TS24, immunohistochemistry) PMID:15922574; 1 more
- Tshz3: (TS21, RNA in situ)
- Tspan12: (TS21, RNA in situ)
- Ttr: (TS21, RNA in situ)
- Unc5cl: (TS21, RNA in situ)
- Upk1b: (TS20, RNA in situ); (TS21, RNA in situ)
- Upk3a: (TS21, RNA in situ)
- Usp39: (TS20, RNA in situ)
- Vip: (TS21, RNA in situ)
- Vldlr: (TS21, RNA in situ)
- Wfdc2 (WAP four-disulfide core domain 2): (TS20, RNA in situ)
- Wif1 (Wnt inhibitory factor 1): (TS22, RNA in situ)
- Wnt11: (TS24, RT-PCR) PMID:16378759
- Wnt4 (WNT family member 4): (TS24, RT-PCR) PMID:16378759
- Wnt5a: (TS21, RNA in situ) PMID:39798644
- Wnt6: (TS19, RNA in situ) PMID:18364260
- Ywhaq: (TS20, RNA in situ)
- Zfp24: (TS21, RNA in situ) PMID:18096443
- Zfp804a: (TS21, RNA in situ)

Structure: urogenital sinus
The urogenital sinus (UGS) (TS:18-TS:28) is the epithelial lined cavity seen extending from the anterior cloaca. The epithelium is derived from cloacal endoderm. At TS:19, the paired nephric ducts are attached to its dorsolateral sides. Comprised of epithelium of urogenital sinus epithelium lining the lumen and the surrounding mesenchyme of urogenital sinus. The UGS is subdivided into the primitive bladder (cranial/anterior), the primitive bladder-caudal urogenital sinus transition zone, and caudal urogenital sinus (caudal/posterior), at the connection site of the common nephric ducts (which connect the nephric ducts to the UGS at the urogenital sinus ridge). From TS:20 the UGS also includes developing vasculature of urogenital sinus and nerves of urogenital sinus. The primitive bladder will develop into the bladder and the caudal urogenital sinus into the pelvic urethra. From TS:19-21 is comprised of three major regions; primitive bladder, primitive bladder-caudal urogenital sinus transition zone and caudal urogenital sinus. From TS:22-TS:28 it is comprised of three major regions; pelvic urethra, bladder-urethra transition zone and bladder.
Identifier: EMAPA:17379
Parent terms: part of urinary system
Child terms with annotated genes: bladder (3570); primitive bladder (313); caudal urogenital sinus (9); pelvic urethra (447); mesenchyme of urogenital sinus (86); epithelium of urogenital sinus (101); developing vasculature of urogenital sinus (1); nerves of urogenital sinus (331); bladder-urethra transition zone (10)
